Transcription factor: AT5G45580 (part 2 of 5)
Species: Arabidopsis thaliana
Database: AGRIS AtRegNet

DAP-seq targets, PMID 27203113, continued:
AT1G78990, AT1G79030, AT1G79060, AT1G79120, AT1G79130, AT1G79150, AT1G79190, AT1G79420, AT1G79470, AT1G79480, AT1G79510, AT1G79520, AT1G79540, AT1G79570, AT1G79640, AT1G79660, AT1G79740, AT1G79950, AT1G80060, AT1G80120, AT1G80130, AT1G80230, AT1G80280, AT1G80320, AT1G80500,
AT1G80520, AT1G80580, AT1G80620, AT1G80640, AT1G80690, AT1G80720, AT1G80780, AT1G80810, AT1G80831, AT1G80850, AT1G80865, AT1G80870, AT1G80910, AT1G80930, AT1G80960, AT2G01023, AT2G01070, AT2G01090, AT2G01130, AT2G01160, AT2G01250, AT2G01275, AT2G01310, AT2G01410, AT2G01422,
AT2G01440, AT2G01480, AT2G01510, AT2G01540, AT2G01554, AT2G01560, AT2G01580, AT2G01600, AT2G01610, AT2G01630, AT2G01680, AT2G01690, AT2G01800, AT2G01818, AT2G01820, AT2G01840, AT2G01900, AT2G01920, AT2G01990, AT2G02050, AT2G02060, AT2G02061, AT2G02110, AT2G02148, AT2G02590,
AT2G02780, AT2G02795, AT2G02830, AT2G02870, AT2G03010, AT2G03020, AT2G03140, AT2G03180, AT2G03250, AT2G03410, AT2G03420, AT2G03470, AT2G03490, AT2G03500, AT2G03505, AT2G03740, AT2G03810, AT2G03821, AT2G03920, AT2G03930, AT2G03980, AT2G04041, AT2G04045, AT2G04060, AT2G04066,
AT2G04110, AT2G04120, AT2G04135, AT2G04150, AT2G04170, AT2G04190, AT2G04200, AT2G04210, AT2G04220, AT2G04235, AT2G04280, AT2G04290, AT2G04395, AT2G04460, AT2G04470, AT2G04490, AT2G04515, AT2G04540, AT2G04610, AT2G04690, AT2G04700, AT2G04750, AT2G04770, AT2G04790, AT2G04925,
AT2G04930, AT2G04940, AT2G05020, AT2G05082, AT2G05090, AT2G05110, AT2G05115, AT2G05150, AT2G05190, AT2G05270, AT2G05280, AT2G05290, AT2G05340, AT2G05370, AT2G05390, AT2G05400, AT2G05410, AT2G05420, AT2G05435, AT2G05441, AT2G05500, AT2G05510, AT2G05518, AT2G05540, AT2G05590,
AT2G05600, AT2G05647, AT2G05680, AT2G05690, AT2G05720, AT2G05730, AT2G05740, AT2G05753, AT2G05760, AT2G05770, AT2G05790, AT2G05801, AT2G05812, AT2G05910, AT2G05920, AT2G05950, AT2G05985, AT2G05995, AT2G06045, AT2G06095, AT2G06165, AT2G06180, AT2G06240, AT2G06280, AT2G06296,
AT2G06400, AT2G06500, AT2G06540, AT2G06550, AT2G06555, AT2G06560, AT2G06562, AT2G06750, AT2G06760, AT2G06830, AT2G06845, AT2G06870, AT2G06880, AT2G06910, AT2G06920, AT2G06922, AT2G06930, AT2G06950, AT2G06973, AT2G06980, AT2G07000, AT2G07042, AT2G07110, AT2G07120, AT2G07150,
AT2G07160, AT2G07220, AT2G07290, AT2G07362, AT2G07460, AT2G07486, AT2G07530, AT2G07540, AT2G07570, AT2G07590, AT2G07600, AT2G07620, AT2G07630, AT2G07660, AT2G07687, AT2G07704, AT2G07750, AT2G07760, AT2G07788, AT2G07811, AT2G09795, AT2G09860, AT2G09900, AT2G09960, AT2G09970,
AT2G09994, AT2G10000, AT2G10175, AT2G10200, AT2G10240, AT2G10250, AT2G10256, AT2G10260, AT2G10360, AT2G10420, AT2G10530, AT2G10589, AT2G10760, AT2G10800, AT2G10810, AT2G10940, AT2G10980, AT2G10990, AT2G11020, AT2G11180, AT2G11190, AT2G11240, AT2G11280, AT2G11320, AT2G11330,
AT2G11460, AT2G11462, AT2G11485, AT2G11504, AT2G11600, AT2G11640, AT2G11690, AT2G11775, AT2G11820, AT2G11880, AT2G11891, AT2G11980, AT2G12160, AT2G12325, AT2G12385, AT2G12400, AT2G12407, AT2G12408, AT2G12440, AT2G12470, AT2G12500, AT2G12646, AT2G12650, AT2G12670, AT2G12730,
AT2G12770, AT2G12780, AT2G12977, AT2G13090, AT2G13115, AT2G13130, AT2G13190, AT2G13272, AT2G13280, AT2G13290, AT2G13295, AT2G13460, AT2G13469, AT2G13470, AT2G13480, AT2G13490, AT2G13500, AT2G13510, AT2G13580, AT2G13623, AT2G13690, AT2G13710, AT2G13830, AT2G13840, AT2G13851,
AT2G13980, AT2G13990, AT2G14045, AT2G14200, AT2G14220, AT2G14255, AT2G14285, AT2G14290, AT2G14378, AT2G14380, AT2G14415, AT2G14440, AT2G14500, AT2G14510, AT2G14520, AT2G14550, AT2G14590, AT2G14660, AT2G14690, AT2G14692, AT2G14700, AT2G14710, AT2G14770, AT2G14793, AT2G14800,
AT2G14830, AT2G14835, AT2G14840, AT2G14843, AT2G14860, AT2G14870, AT2G14880, AT2G14900, AT2G14910, AT2G14940, AT2G14980, AT2G15000, AT2G15010, AT2G15100, AT2G15120, AT2G15250, AT2G15260, AT2G15280, AT2G15292, AT2G15327, AT2G15340, AT2G15345, AT2G15360, AT2G15410, AT2G15440,
AT2G15500, AT2G15520, AT2G15560, AT2G15695, AT2G15710, AT2G15750, AT2G15800, AT2G15840, AT2G15860, AT2G15870, AT2G15880, AT2G16005, AT2G16010, AT2G16016, AT2G16040, AT2G16050, AT2G16220, AT2G16245, AT2G16250, AT2G16290, AT2G16360, AT2G16450, AT2G16460, AT2G16505, AT2G16510,
AT2G16586, AT2G16592, AT2G16595, AT2G16680, AT2G16690, AT2G16730, AT2G16860, AT2G16895, AT2G16900, AT2G16960, AT2G16980, AT2G17020, AT2G17050, AT2G17055, AT2G17060, AT2G17064, AT2G17080, AT2G17110, AT2G17115, AT2G17140, AT2G17150, AT2G17170, AT2G17210, AT2G17240, AT2G17280,
AT2G17305, AT2G17320, AT2G17350, AT2G17490, AT2G17500, AT2G17530, AT2G17556, AT2G17590, AT2G17610, AT2G17630, AT2G17660, AT2G17695, AT2G17705, AT2G17710, AT2G17760, AT2G17830, AT2G17880, AT2G17920, AT2G17940, AT2G18042, AT2G18090, AT2G18100, AT2G18162, AT2G18180, AT2G18193,
AT2G18196, AT2G18200, AT2G18240, AT2G18320, AT2G18330, AT2G18340, AT2G18370, AT2G18420, AT2G18465, AT2G18560, AT2G18590, AT2G18670, AT2G18850, AT2G18860, AT2G18900, AT2G18940, AT2G18969, AT2G18970, AT2G18980, AT2G19060, AT2G19080, AT2G19090, AT2G19100, AT2G19160, AT2G19180,
AT2G19220, AT2G19280, AT2G19340, AT2G19385, AT2G19390, AT2G19400, AT2G19540, AT2G19572, AT2G19650, AT2G19660, AT2G19680, AT2G19710, AT2G19740, AT2G19780, AT2G19803, AT2G19880, AT2G19890, AT2G19910, AT2G19920, AT2G19960, AT2G20010, AT2G20030, AT2G20050, AT2G20080, AT2G20100,
AT2G20110, AT2G20150, AT2G20230, AT2G20280, AT2G20320, AT2G20330, AT2G20362, AT2G20410, AT2G20460, AT2G20480, AT2G20495, AT2G20500, AT2G20560, AT2G20562, AT2G20590, AT2G20600, AT2G20605, AT2G20619, AT2G20620, AT2G20635, AT2G20710, AT2G20723, AT2G20724, AT2G20725, AT2G20740,
AT2G20760, AT2G20780, AT2G20805, AT2G20816, AT2G20835, AT2G20993, AT2G21220, AT2G21230, AT2G21250, AT2G21290, AT2G21385, AT2G21390, AT2G21420, AT2G21460, AT2G21530, AT2G21550, AT2G21630, AT2G21640, AT2G21830, AT2G21920, AT2G21930, AT2G22030, AT2G22050, AT2G22060, AT2G22080,
AT2G22100, AT2G22120, AT2G22122, AT2G22180, AT2G22320, AT2G22370, AT2G22425, AT2G22426, AT2G22460, AT2G22482, AT2G22590, AT2G22610, AT2G22620, AT2G22660, AT2G22690, AT2G22730, AT2G22750, AT2G22760, AT2G22795, AT2G22905, AT2G22960, AT2G23060, AT2G23090, AT2G23120, AT2G23142,
AT2G23171, AT2G23230, AT2G23270, AT2G23300, AT2G23321, AT2G23370, AT2G23400, AT2G23440, AT2G23450, AT2G23540, AT2G23650, AT2G23680, AT2G23700, AT2G23780, AT2G23790, AT2G23860, AT2G23870, AT2G23880, AT2G23890, AT2G23900, AT2G23950, AT2G23985, AT2G24020, AT2G24040, AT2G24060,
AT2G24140, AT2G24170, AT2G24205, AT2G24240, AT2G24250, AT2G24285, AT2G24300, AT2G24310, AT2G24330, AT2G24350, AT2G24360, AT2G24380, AT2G24513, AT2G24550, AT2G24580, AT2G24600, AT2G24650, AT2G24660, AT2G24670, AT2G24696, AT2G24700, AT2G24735, AT2G24750, AT2G24755, AT2G24830,
AT2G24915, AT2G24950, AT2G24970, AT2G24990, AT2G25070, AT2G25100, AT2G25120, AT2G25130, AT2G25150, AT2G25210, AT2G25220, AT2G25255, AT2G25270, AT2G25300, AT2G25320, AT2G25330, AT2G25370, AT2G25480, AT2G25510, AT2G25550, AT2G25560, AT2G25565, AT2G25625, AT2G25690, AT2G25697,
AT2G25720, AT2G25730, AT2G25735, AT2G25760, AT2G25770, AT2G25780, AT2G25800, AT2G25870, AT2G25910, AT2G25970, AT2G26030, AT2G26050, AT2G26100, AT2G26110, AT2G26190, AT2G26200, AT2G26210, AT2G26267, AT2G26370, AT2G26380, AT2G26490, AT2G26511, AT2G26690, AT2G26695, AT2G26730,
AT2G26780, AT2G26790, AT2G26800, AT2G26865, AT2G26920, AT2G26940, AT2G26970, AT2G27060, AT2G27080, AT2G27090, AT2G27130, AT2G27160, AT2G27229, AT2G27240, AT2G27260, AT2G27315, AT2G27340, AT2G27360, AT2G27420, AT2G27430, AT2G27480, AT2G27505, AT2G27520, AT2G27610, AT2G27630,
AT2G27720, AT2G27770, AT2G27790, AT2G27950, AT2G27980, AT2G28010, AT2G28060, AT2G28080, AT2G28105, AT2G28140, AT2G28200, AT2G28220, AT2G28230, AT2G28270, AT2G28280, AT2G28320, AT2G28330, AT2G28360, AT2G28370, AT2G28390, AT2G28400, AT2G28440, AT2G28450, AT2G28460, AT2G28490,
AT2G28510, AT2G28540, AT2G28570, AT2G28580, AT2G28620, AT2G28660, AT2G28770, AT2G28780, AT2G28810, AT2G28920, AT2G28960, AT2G28970, AT2G28980, AT2G28990, AT2G29065, AT2G29070, AT2G29150, AT2G29260, AT2G29360, AT2G29370, AT2G29452, AT2G29510, AT2G29610, AT2G29628, AT2G29660,
AT2G29670, AT2G29710, AT2G29770, AT2G29790, AT2G29810, AT2G29820, AT2G29830, AT2G29880, AT2G29910, AT2G29970, AT2G29995, AT2G30000, AT2G30105, AT2G30150, AT2G30220, AT2G30230, AT2G30270, AT2G30350, AT2G30380, AT2G30480, AT2G30530, AT2G30540, AT2G30600, AT2G30615, AT2G30690,
AT2G30700, AT2G30720, AT2G30730, AT2G30740, AT2G30840, AT2G30940, AT2G30942, AT2G30960, AT2G30990, AT2G31005, AT2G31018, AT2G31050, AT2G31080, AT2G31090, AT2G31140, AT2G31271, AT2G31290, AT2G31345, AT2G31490, AT2G31520, AT2G31625, AT2G31670, AT2G31700, AT2G31710, AT2G31725,
AT2G31740, AT2G31800, AT2G31820, AT2G31860, AT2G31940, AT2G31981, AT2G32000, AT2G32040, AT2G32050, AT2G32140, AT2G32160, AT2G32179, AT2G32210, AT2G32240, AT2G32275, AT2G32280, AT2G32320, AT2G32350, AT2G32360, AT2G32380, AT2G32415, AT2G32430, AT2G32450, AT2G32470, AT2G32500,
AT2G32550, AT2G32580, AT2G32640, AT2G32750, AT2G32760, AT2G32788, AT2G32870, AT2G32885, AT2G32910, AT2G32970, AT2G33000, AT2G33010, AT2G33051, AT2G33090, AT2G33160, AT2G33170, AT2G33200, AT2G33250, AT2G33260, AT2G33320, AT2G33420, AT2G33430, AT2G33520, AT2G33550, AT2G33620,
AT2G33680, AT2G33710, AT2G33720, AT2G33735, AT2G33760, AT2G33815, AT2G33845, AT2G33847, AT2G34020, AT2G34030, AT2G34100, AT2G34110, AT2G34123, AT2G34280, AT2G34340, AT2G34357, AT2G34380, AT2G34510, AT2G34530, AT2G34540, AT2G34585, AT2G34620, AT2G34655, AT2G34740, AT2G34750,
AT2G34760, AT2G34800, AT2G34810, AT2G34970, AT2G35030, AT2G35050, AT2G35070, AT2G35120, AT2G35260, AT2G35310, AT2G35360, AT2G35470, AT2G35580, AT2G35585, AT2G35612, AT2G35613, AT2G35615, AT2G35810, AT2G35859, AT2G35880, AT2G36030, AT2G36053, AT2G36145, AT2G36180, AT2G36240,
AT2G36261, AT2G36290, AT2G36330, AT2G36500, AT2G36570, AT2G36571, AT2G36580, AT2G36630, AT2G36690, AT2G36700, AT2G36720, AT2G36724, AT2G36730, AT2G36810, AT2G36854, AT2G36885, AT2G36895, AT2G36950, AT2G36970, AT2G36980, AT2G37020, AT2G37050, AT2G37130, AT2G37190, AT2G37230,
AT2G37290, AT2G37362, AT2G37400, AT2G37420, AT2G37435, AT2G37470, AT2G37510, AT2G37530, AT2G37555, AT2G37660, AT2G37700, AT2G37730, AT2G37820, AT2G37830, AT2G37840, AT2G37880, AT2G37890, AT2G37900, AT2G37950, AT2G37960, AT2G37980, AT2G37990, AT2G38010, AT2G38070, AT2G38090,
AT2G38100, AT2G38180, AT2G38260, AT2G38304, AT2G38365, AT2G38410, AT2G38420, AT2G38430, AT2G38465, AT2G38480, AT2G38500, AT2G38550, AT2G38600, AT2G38640, AT2G38646, AT2G38680, AT2G38695, AT2G38710, AT2G38740, AT2G38780, AT2G38790, AT2G38800, AT2G38820, AT2G38840, AT2G38920,
AT2G38950, AT2G38980, AT2G39040, AT2G39130, AT2G39170, AT2G39210, AT2G39280, AT2G39360, AT2G39390, AT2G39420, AT2G39490, AT2G39500, AT2G39530, AT2G39560, AT2G39590, AT2G39620, AT2G39640, AT2G39650, AT2G39750, AT2G39782, AT2G39790, AT2G39805, AT2G39851, AT2G39855, AT2G39980,
AT2G40004, AT2G40050, AT2G40081, AT2G40095, AT2G40120, AT2G40130, AT2G40200, AT2G40205, AT2G40230, AT2G40240, AT2G40260, AT2G40270, AT2G40310, AT2G40316, AT2G40350, AT2G40390, AT2G40400, AT2G40440, AT2G40450, AT2G40460, AT2G40500, AT2G40530, AT2G40590, AT2G40630, AT2G40650,
AT2G40745, AT2G40760, AT2G40765, AT2G40925, AT2G40980, AT2G41050, AT2G41060, AT2G41120, AT2G41130, AT2G41160, AT2G41170, AT2G41190, AT2G41225, AT2G41250, AT2G41270, AT2G41330, AT2G41360, AT2G41400, AT2G41415, AT2G41450, AT2G41451, AT2G41475, AT2G41480, AT2G41550, AT2G41620,
AT2G41640, AT2G41670, AT2G41705, AT2G41710, AT2G41745, AT2G41780, AT2G41790, AT2G41820, AT2G41830, AT2G41870, AT2G41905, AT2G41910, AT2G41930, AT2G41950, AT2G41960, AT2G42005, AT2G42040, AT2G42150, AT2G42180, AT2G42290, AT2G42320, AT2G42340, AT2G42388, AT2G42390, AT2G42460,
AT2G42470, AT2G42490, AT2G42520, AT2G42550, AT2G42660, AT2G42670, AT2G42690, AT2G42700, AT2G42710, AT2G42720, AT2G42885, AT2G42900, AT2G42910, AT2G42975, AT2G42980, AT2G42990, AT2G43090, AT2G43110, AT2G43120, AT2G43140, AT2G43160, AT2G43180, AT2G43230, AT2G43235, AT2G43255,
AT2G43261, AT2G43310, AT2G43340, AT2G43371, AT2G43375, AT2G43386, AT2G43440, AT2G43450, AT2G43465, AT2G43500, AT2G43530, AT2G43535, AT2G43560, AT2G43600, AT2G43670, AT2G43730, AT2G43740, AT2G43795, AT2G43800, AT2G43830, AT2G43850, AT2G43865, AT2G43871, AT2G43930, AT2G43932,
AT2G44000, AT2G44010, AT2G44020, AT2G44060, AT2G44070, AT2G44120, AT2G44130, AT2G44175, AT2G44210, AT2G44230, AT2G44240, AT2G44255, AT2G44260, AT2G44280, AT2G44330, AT2G44420, AT2G44430, AT2G44500, AT2G44510, AT2G44530, AT2G44578, AT2G44580, AT2G44581, AT2G44660, AT2G44670,
AT2G44700, AT2G44710, AT2G44735, AT2G44770, AT2G44798, AT2G44800, AT2G44830, AT2G44850, AT2G44940, AT2G44970, AT2G45010, AT2G45060, AT2G45126, AT2G45135, AT2G45220, AT2G45245, AT2G45300, AT2G45315, AT2G45340, AT2G45460, AT2G45500, AT2G45540, AT2G45600, AT2G45610, AT2G45695,
AT2G45720, AT2G45730, AT2G45850, AT2G45870, AT2G45910, AT2G45940, AT2G46040, AT2G46050, AT2G46060, AT2G46100, AT2G46140, AT2G46160, AT2G46170, AT2G46190, AT2G46220, AT2G46375, AT2G46380, AT2G46490, AT2G46494, AT2G46495, AT2G46520, AT2G46550, AT2G46560, AT2G46600, AT2G46620,
AT2G46630, AT2G46662, AT2G46670, AT2G46690, AT2G46780, AT2G46787, AT2G46810, AT2G46890, AT2G46900, AT2G46915, AT2G46940, AT2G47010, AT2G47090, AT2G47200, AT2G47250, AT2G47320, AT2G47410, AT2G47500, AT2G47550, AT2G47560, AT2G47570, AT2G47640, AT2G47660, AT2G47680, AT2G47740,
AT2G47780, AT2G47820, AT2G47830, AT2G47870, AT2G47880, AT2G47890, AT2G48030, AT2G48075, AT2G48160, AT3G01030, AT3G01142, AT3G01175, AT3G01185, AT3G01210, AT3G01230, AT3G01260, AT3G01300, AT3G01310, AT3G01313, AT3G01360, AT3G01380, AT3G01435, AT3G01472, AT3G01572, AT3G01590,
AT3G01740, AT3G01750, AT3G01850, AT3G01961, AT3G02065, AT3G02070, AT3G02100, AT3G02120, AT3G02160, AT3G02250, AT3G02270, AT3G02280, AT3G02315, AT3G02320, AT3G02330, AT3G02360, AT3G02450, AT3G02500, AT3G02510, AT3G02640, AT3G02650, AT3G02690, AT3G02760, AT3G02770, AT3G02840,
AT3G02880, AT3G02910, AT3G02930, AT3G03070, AT3G03080, AT3G03140, AT3G03150, AT3G03170, AT3G03210, AT3G03240, AT3G03270, AT3G03290, AT3G03341, AT3G03360, AT3G03440, AT3G03456, AT3G03550, AT3G03560, AT3G03580, AT3G03610, AT3G03620, AT3G03626, AT3G03670, AT3G03680, AT3G03700,
AT3G03773, AT3G03776, AT3G03790, AT3G03870, AT3G03920, AT3G03970, AT3G03980, AT3G03990, AT3G04020, AT3G04040, AT3G04050, AT3G04210, AT3G04300, AT3G04310, AT3G04350, AT3G04360, AT3G04440, AT3G04445, AT3G04480, AT3G04500, AT3G04525, AT3G04590, AT3G04640, AT3G04732, AT3G04760,
AT3G04820, AT3G04930, AT3G04970, AT3G05070, AT3G05152, AT3G05170, AT3G05220, AT3G05230, AT3G05250, AT3G05320, AT3G05327, AT3G05390, AT3G05410, AT3G05425, AT3G05470, AT3G05500, AT3G05540, AT3G05545, AT3G05560, AT3G05640, AT3G05675, AT3G05685, AT3G05700, AT3G05770, AT3G05830,
AT3G05835, AT3G05858, AT3G05860, AT3G05936, AT3G05980, AT3G06019, AT3G06035, AT3G06040, AT3G06070, AT3G06090, AT3G06125, AT3G06130, AT3G06150, AT3G06160, AT3G06170, AT3G06180, AT3G06200, AT3G06210, AT3G06335, AT3G06410, AT3G06437, AT3G06440, AT3G06450, AT3G06455, AT3G06530,
AT3G06590, AT3G06600, AT3G06610, AT3G06620, AT3G06670, AT3G06760, AT3G06770, AT3G06830, AT3G06840, AT3G06870, AT3G06880, AT3G07030, AT3G07070, AT3G07080, AT3G07090, AT3G07150, AT3G07180, AT3G07200, AT3G07210, AT3G07250, AT3G07260, AT3G07310, AT3G07320, AT3G07340, AT3G07350,
AT3G07450, AT3G07470, AT3G07530, AT3G07550, AT3G07620, AT3G07660, AT3G07670, AT3G07690, AT3G07720, AT3G07790, AT3G07810, AT3G07840, AT3G07850, AT3G07870, AT3G07890, AT3G07940, AT3G08030, AT3G08490, AT3G08520, AT3G08530, AT3G08570, AT3G08600, AT3G08610, AT3G08620, AT3G08650,
AT3G08660, AT3G08670, AT3G08750, AT3G08960, AT3G08990, AT3G09020, AT3G09035, AT3G09085, AT3G09100, AT3G09120, AT3G09180, AT3G09340, AT3G09360, AT3G09380, AT3G09385, AT3G09450, AT3G09470, AT3G09490, AT3G09505, AT3G09510, AT3G09550, AT3G09620, AT3G09680, AT3G09830, AT3G09863,
AT3G09930, AT3G09960, AT3G09975, AT3G09980, AT3G10035, AT3G10040, AT3G10116, AT3G10180, AT3G10195, AT3G10210, AT3G10310, AT3G10320, AT3G10405, AT3G10439, AT3G10460, AT3G10470, AT3G10540, AT3G10575, AT3G10610, AT3G10750, AT3G10760, AT3G10780, AT3G10820, AT3G10910, AT3G10912,
AT3G10930, AT3G10980, AT3G10986, AT3G11070, AT3G11120, AT3G11150, AT3G11160, AT3G11180, AT3G11230, AT3G11310, AT3G11320, AT3G11405, AT3G11415, AT3G11470, AT3G11490, AT3G11560, AT3G11590, AT3G11680, AT3G11690, AT3G11745, AT3G11760, AT3G11773, AT3G11800, AT3G11850, AT3G11860,
AT3G11880, AT3G12010, AT3G12012, AT3G12020, AT3G12130, AT3G12180, AT3G12190, AT3G12210, AT3G12320, AT3G12340, AT3G12370, AT3G12410, AT3G12460, AT3G12502, AT3G12590, AT3G12640, AT3G12730, AT3G12835, AT3G12860, AT3G12870, AT3G12915, AT3G12930, AT3G12940, AT3G12965, AT3G12977,
AT3G12981, AT3G13010, AT3G13020, AT3G13070, AT3G13120, AT3G13130, AT3G13150, AT3G13160, AT3G13240, AT3G13270, AT3G13275, AT3G13310, AT3G13340, AT3G13350, AT3G13370, AT3G13410, AT3G13430, AT3G13432, AT3G13500, AT3G13525, AT3G13590, AT3G13594, AT3G13600, AT3G13630, AT3G13680,
AT3G13740, AT3G13760, AT3G13820, AT3G13845, AT3G13857, AT3G13898, AT3G13950, AT3G13965, AT3G13980, AT3G13990, AT3G14067, AT3G14120, AT3G14170, AT3G14172, AT3G14205, AT3G14220, AT3G14260, AT3G14280, AT3G14320, AT3G14340, AT3G14380, AT3G14395, AT3G14431, AT3G14460, AT3G14520,
AT3G14580, AT3G14595, AT3G14670, AT3G14700, AT3G14710, AT3G14780, AT3G14800, AT3G14830, AT3G14840, AT3G14890, AT3G14920, AT3G14960, AT3G15040, AT3G15080, AT3G15110, AT3G15115, AT3G15240, AT3G15280, AT3G15350, AT3G15359, AT3G15380, AT3G15410, AT3G15420, AT3G15430, AT3G15440,
AT3G15460, AT3G15480, AT3G15490, AT3G15536, AT3G15578, AT3G15590, AT3G15610, AT3G15630, AT3G15640, AT3G15650, AT3G15680, AT3G15690, AT3G15700, AT3G15800, AT3G15910, AT3G15920, AT3G15930, AT3G15935, AT3G15970, AT3G15980, AT3G16070, AT3G16175, AT3G16190, AT3G16200, AT3G16210,
AT3G16220, AT3G16230, AT3G16280, AT3G16330, AT3G16350, AT3G16432, AT3G16510, AT3G16580, AT3G16590, AT3G16600, AT3G16650, AT3G16660, AT3G16670, AT3G16680, AT3G16712, AT3G16740, AT3G16780, AT3G16800, AT3G16820, AT3G16840, AT3G16850, AT3G16851, AT3G16930, AT3G16960, AT3G17120,
AT3G17152, AT3G17155, AT3G17190, AT3G17200, AT3G17230, AT3G17270, AT3G17340, AT3G17350, AT3G17365, AT3G17370, AT3G17380, AT3G17410, AT3G17520, AT3G17540, AT3G17580, AT3G17670, AT3G17712, AT3G17750, AT3G17800, AT3G17830, AT3G17845, AT3G17850, AT3G17900, AT3G17998, AT3G18020,
AT3G18050, AT3G18145, AT3G18170, AT3G18210, AT3G18362, AT3G18560, AT3G18580, AT3G18600, AT3G18620, AT3G18640, AT3G18840, AT3G18845, AT3G18860, AT3G18870, AT3G18880, AT3G18900, AT3G18930, AT3G18952, AT3G18955, AT3G19010, AT3G19035, AT3G19055, AT3G19120, AT3G19184, AT3G19200,
AT3G19240, AT3G19300, AT3G19310, AT3G19370, AT3G19390, AT3G19400, AT3G19460, AT3G19530, AT3G19550, AT3G19620, AT3G19630, AT3G19680, AT3G19740, AT3G19780, AT3G19790, AT3G19800, AT3G19810, AT3G19850, AT3G19870, AT3G19890, AT3G19900, AT3G19910, AT3G19940, AT3G19970, AT3G20150,
AT3G20155, AT3G20220, AT3G20280, AT3G20300, AT3G20340, AT3G20362, AT3G20380, AT3G20430, AT3G20490, AT3G20530, AT3G20541, AT3G20620, AT3G20640, AT3G20890, AT3G20930, AT3G20980, AT3G20990, AT3G21000, AT3G21010, AT3G21040, AT3G21100, AT3G21210, AT3G21215, AT3G21290, AT3G21295,
AT3G21300, AT3G21360, AT3G21371, AT3G21400, AT3G21410, AT3G21460, AT3G21470, AT3G21480, AT3G21490, AT3G21540, AT3G21570, AT3G21590, AT3G21600, AT3G21620, AT3G21670, AT3G21690, AT3G21710, AT3G21755, AT3G21770, AT3G21790, AT3G21810, AT3G21910, AT3G21960, AT3G22030, AT3G22040,
AT3G22050, AT3G22080, AT3G22104, AT3G22142, AT3G22160, AT3G22210, AT3G22220, AT3G22250, AT3G22275, AT3G22345, AT3G22350, AT3G22410, AT3G22440, AT3G22555, AT3G22660, AT3G22730, AT3G22750, AT3G22810, AT3G22850, AT3G22920, AT3G22961, AT3G22968, AT3G22970, AT3G22980, AT3G23020,
AT3G23080, AT3G23085, AT3G23090, AT3G23109, AT3G23145, AT3G23160, AT3G23170, AT3G23245, AT3G23255, AT3G23260, AT3G23310, AT3G23350, AT3G23370, AT3G23390, AT3G23460, AT3G23470, AT3G23480, AT3G23540, AT3G23550, AT3G23600, AT3G23605, AT3G23620, AT3G23685, AT3G23690, AT3G23750,
AT3G23770, AT3G23840, AT3G23870, AT3G23900, AT3G24000, AT3G24070, AT3G24093, AT3G24110, AT3G24180, AT3G24200, AT3G24230, AT3G24240, AT3G24250, AT3G24255, AT3G24460, AT3G24465, AT3G24480, AT3G24490, AT3G24510, AT3G24513, AT3G24517, AT3G24518, AT3G24530, AT3G24570, AT3G24680,
AT3G24710, AT3G24715, AT3G24730, AT3G24740, AT3G24760, AT3G24780, AT3G24840, AT3G24850, AT3G24860, AT3G25013, AT3G25030, AT3G25060, AT3G25120, AT3G25150, AT3G25210, AT3G25233, AT3G25240, AT3G25290, AT3G25400, AT3G25430, AT3G25450, AT3G25470, AT3G25480, AT3G25485, AT3G25510,
AT3G25545, AT3G25550, AT3G25570, AT3G25572, AT3G25597, AT3G25610, AT3G25630, AT3G25670, AT3G25700, AT3G25719, AT3G25750, AT3G25790, AT3G25795, AT3G25805, AT3G25940, AT3G25990, AT3G26010, AT3G26050, AT3G26100, AT3G26140, AT3G26235, AT3G26240, AT3G26360, AT3G26390, AT3G26440,
AT3G26445, AT3G26460, AT3G26510, AT3G26511, AT3G26530, AT3G26550, AT3G26590, AT3G26605, AT3G26612, AT3G26700, AT3G26730, AT3G26742, AT3G26750, AT3G26782, AT3G26820, AT3G26850, AT3G26890, AT3G26935, AT3G26960, AT3G26990, AT3G27090, AT3G27100, AT3G27140, AT3G27150, AT3G27180,
AT3G27210, AT3G27220, AT3G27230, AT3G27270, AT3G27325, AT3G27330, AT3G27400, AT3G27470, AT3G27490, AT3G27500, AT3G27540, AT3G27550, AT3G27570, AT3G27640, AT3G27680, AT3G27770, AT3G27809, AT3G27860, AT3G27870, AT3G27880, AT3G27884, AT3G27900, AT3G27910, AT3G27950, AT3G27965,
AT3G27968, AT3G27970, AT3G27990, AT3G28020, AT3G28153, AT3G28155, AT3G28190, AT3G28200, AT3G28220, AT3G28260, AT3G28310, AT3G28315, AT3G28330, AT3G28350, AT3G28420, AT3G28430, AT3G28440, AT3G28460, AT3G28520, AT3G28550, AT3G28570, AT3G28590, AT3G28600, AT3G28611, AT3G28650,
AT3G28680, AT3G28705, AT3G28715, AT3G28720, AT3G28770, AT3G28830, AT3G28850, AT3G28865, AT3G28900, AT3G28915, AT3G28923, AT3G28940, AT3G28950, AT3G28956, AT3G28960, AT3G28980, AT3G29010, AT3G29033, AT3G29050, AT3G29075, AT3G29077, AT3G29080, AT3G29120, AT3G29130, AT3G29140,
AT3G29150, AT3G29152, AT3G29170, AT3G29180, AT3G29220, AT3G29260, AT3G29300, AT3G29375, AT3G29515, AT3G29520, AT3G29550, AT3G29570, AT3G29577, AT3G29580, AT3G29618, AT3G29620, AT3G29630, AT3G29633, AT3G29634, AT3G29639, AT3G29680, AT3G29734, AT3G29755, AT3G29767, AT3G29773,
AT3G29783, AT3G29784, AT3G29789, AT3G29792, AT3G29797, AT3G29820, AT3G29830, AT3G30110, AT3G30120, AT3G30160, AT3G30170, AT3G30190, AT3G30211, AT3G30213, AT3G30320, AT3G30390, AT3G30405, AT3G30510, AT3G30580, AT3G30650, AT3G30703, AT3G30705, AT3G30708, AT3G30712, AT3G30715,
AT3G30719, AT3G30721, AT3G30727, AT3G30730, AT3G30733, AT3G30737, AT3G30750, AT3G30755, AT3G30770, AT3G30790, AT3G30803, AT3G30813, AT3G30814, AT3G30834, AT3G30838, AT3G30839, AT3G30840, AT3G30841, AT3G30843, AT3G30852, AT3G30867, AT3G30885, AT3G31005, AT3G31023, AT3G31051
